Cytosolic leucine-cag transfer rnas (TRNA-C-LEU-CAG)
Drosophila melanogaster, FlyBase gene groups

Identifier: FBgg0000434
Parent terms: subgroup of Cytosolic leucine transfer rnas (TRNA-C-LEU)

Members (8):
tRNA:Leu-CAG-1-7, tRNA:Leu-CAG-1-5, tRNA:Leu-CAG-1-3, tRNA:Leu-CAG-1-8, tRNA:Leu-CAG-1-4, tRNA:Leu-CAG-1-6, tRNA:Leu-CAG-1-2, tRNA:Leu-CAG-1-1
